RNA polymerase II general transcription initiation factor activity
Schizosaccharomyces pombe, Gene Ontology annotations

A general transcription initiation factor activity that contributes to transcription start site selection and transcription initiation of genes transcribed by RNA polymerase II. The general transcription factors for RNA polymerase II include TFIIB, TFIID, TFIIE, TFIIF, TFIIH and TATA-binding protein (TBP). In most species, RNA polymerase II transcribes all messenger RNAs (mRNAs), most untranslated regulatory RNAs, the majority of the snoRNAs, four of the five snRNAs (U1, U2, U4, and U5), and other small noncoding RNAs. For some small RNAs there is variability between species as to whether it is transcribed by RNA polymerase II or RNA polymerase III. However there are also rare exceptions, such as Trypanosoma brucei, where RNA polymerase I transcribes certain mRNAs in addition to its normal role in rRNA transcription.

Identifier: GO:0016251
Synonyms: basal RNA polymerase II transcription factor activity; general RNA polymerase II transcription factor activity; GTF2 activity
Parent terms: is a general transcription initiation factor activity
Aspect: molecular function
Evidence codes: EXP inferred from experiment; IBA biological aspect of ancestor; IC inferred by curator; IDA direct assay; IEA electronic annotation; ISO sequence orthology; NAS non-traceable author statement

Genes annotated directly (37):
- bur6 (negative cofactor 2 complex subunit Bur6): enables, IBA
- mcs2 (transcription factor TFIIH complex cyclin Mcs2): enables, IC (part of transcription initiation at RNA polymerase II promoter)
- mcs6 (transcription factor TFIIH associated cyclin-dependent protein kinase Mcs6): enables, IDA (part of transcription initiation at RNA polymerase II promoter) PMID:15182371
- mot1 (TATA-binding protein-associated factor Mot1): enables, NAS
- ncb2 (transcription corepressor): enables, IBA
- pmh1 (transcription factor TFIIK complex ubiquitin-protein ligase E3 subunit, Pmh1): enables, IC (part of transcription initiation at RNA polymerase II promoter)
- ptr8 (transcription factor TFIIH complex ERCC-3 subunit Ptr8): enables, IDA (part of transcription initiation at RNA polymerase II promoter) PMID:15182371; EXP (part of transcription initiation at RNA polymerase II promoter) PMID:8303296
- rad15 (transcription factor TFIIH complex subunit Rad15): enables, EXP (part of transcription initiation at RNA polymerase II promoter) PMID:8303296
- ssl1 (transcription factor TFIIH complex subunit Ssl1): enables, IDA (part of transcription initiation at RNA polymerase II promoter) PMID:15182371; EXP (part of transcription initiation at RNA polymerase II promoter) PMID:8303296; IBA
- sua7 (transcription factor TFIIB): enables, IDA (part of RNA polymerase II preinitiation complex assembly) PMID:12359329; IDA (part of transcription initiation at RNA polymerase II promoter) PMID:15182371; EXP (part of transcription initiation at RNA polymerase II promoter) PMID:8303296; IBA
- taf1 (histone acetyltransferase Taf1): enables, EXP (part of transcription initiation at RNA polymerase II promoter) PMID:8303296; IEA; IBA
- taf10 (SAGA complex/transcription factor TFIID complex subunit Taf10): enables, EXP (part of transcription initiation at RNA polymerase II promoter) PMID:8303296
- taf11 (transcription factor TFIID complex subunit Taf11): enables, EXP (part of transcription initiation at RNA polymerase II promoter) PMID:8303296
- taf12 (SAGA complex/transcription factor TFIID complex subunit A Taf12): enables, EXP (part of transcription initiation at RNA polymerase II promoter) PMID:8303296
- taf13 (transcription factor TFIID complex subunit Taf13): enables, EXP (part of transcription initiation at RNA polymerase II promoter) PMID:8303296
- taf2 (TATA-binding protein-associated factor Taf2): enables, EXP (part of transcription initiation at RNA polymerase II promoter) PMID:8303296
- taf3 (transcription factor TFIID complex subunit Taf3): enables, EXP (part of transcription initiation at RNA polymerase II promoter) PMID:8303296
- taf4 (transcription factor TFIID complex subunit Taf4): enables, EXP (part of transcription initiation at RNA polymerase II promoter) PMID:8303296
- taf5 (transcription initiation factor TFIID subunit 5): enables, EXP (part of transcription initiation at RNA polymerase II promoter) PMID:8303296
- taf51 (transcription initiation factor TFIID subunit taf73): enables, EXP (part of transcription initiation at RNA polymerase II promoter) PMID:8303296
- taf6 (TATA-binding protein-associated factor TAF6): enables, EXP (part of transcription initiation at RNA polymerase II promoter) PMID:8303296; IEA
- taf7 (transcription factor TFIID complex subunit Taf7): enables, EXP (part of transcription initiation at RNA polymerase II promoter) PMID:8303296
- taf8 (transcription factor TFIID complex subunit 8): enables, EXP (part of transcription initiation at RNA polymerase II promoter) PMID:8303296
- taf9 (SAGA complex/transcription factor TFIID complex subunit Taf9): enables, EXP (part of transcription initiation at RNA polymerase II promoter) PMID:8303296
- tbp1 (TATA-binding protein): enables, IDA (part of transcription initiation at RNA polymerase II promoter) PMID:15182371; EXP PMID:2210373; EXP (part of transcription initiation at RNA polymerase II promoter) PMID:8303296; IBA
- tfa1 (transcription factor TFIIE subunit Tfa1): enables, IDA (part of transcription initiation at RNA polymerase II promoter) PMID:15182371; EXP (part of transcription initiation at RNA polymerase II promoter) PMID:8303296
- tfa2 (transcription factor TFIIE subunit Tfa2): enables, IDA (part of transcription initiation at RNA polymerase II promoter) PMID:15182371; EXP (part of transcription initiation at RNA polymerase II promoter) PMID:8303296; IBA
- tfb1 (transcription factor TFIIH complex subunit Tfb1): enables, IDA (part of transcription initiation at RNA polymerase II promoter) PMID:15182371; EXP (part of transcription initiation at RNA polymerase II promoter) PMID:8303296
- tfb2 (transcription factor TFIIH complex subunit Tfb2): enables, IDA (part of transcription initiation at RNA polymerase II promoter) PMID:15182371; EXP (part of transcription initiation at RNA polymerase II promoter) PMID:8303296; IBA
- tfb4 (transcription factor TFIIH complex subunit Tfb4): enables, EXP (part of transcription initiation at RNA polymerase II promoter) PMID:8303296; IBA
- tfb5 (transcription factor TFIIH complex subunit Tfb5): enables, EXP (part of transcription initiation at RNA polymerase II promoter) PMID:8303296
- tfg1 (transcription factor TFIIF complex alpha subunit Tfg1): enables, IDA (part of transcription initiation at RNA polymerase II promoter) PMID:15182371; EXP (part of transcription initiation at RNA polymerase II promoter) PMID:8303296; IBA
- tfg2 (transcription factor TFIIF complex beta subunit Tfg2): enables, IDA (part of transcription initiation at RNA polymerase II promoter) PMID:15182371; EXP (part of transcription initiation at RNA polymerase II promoter) PMID:8303296
- tfg3 (TFIID, TFIIF, Ino80, SWI/SNF, and NuA4 complex YEATS family subunit Tfg3): enables, EXP (part of transcription initiation at RNA polymerase II promoter) PMID:15616156; EXP (part of transcription initiation at RNA polymerase II promoter) PMID:8303296
- toa1 (transcription factor TFIIA complex large subunit Toa1): enables, ISO (part of transcription initiation at RNA polymerase II promoter)
- toa2 (transcription factor TFIIA complex small subunit toa2): enables, ISO (part of transcription initiation at RNA polymerase II promoter); IBA
- ubp8 (SAGA complex ubiquitin Ubp8): enables, ISO
